arrhythmogenic right ventricular dysplasia 5
Mus musculus, Rat Genome Database disease ontology annotations

An arrhythmogenic right ventricular dysplasia that has material basis in heterozygous mutation in the TMEM43 gene on chromosome 3p25.

Identifier: DOID:0110074
Synonyms: arrhythmogenic right ventricular cardiomyopathy 5; ARRHYTHMOGENIC RIGHT VENTRICULAR CARDIOMYOPATHY, TYPE 5; arrhythmogenic right ventricular dysplasia, type 5; ARVC5; ARVD5; familial arrhythmogenic right ventricular dysplasia 5
Parent terms: is a arrhythmogenic right ventricular cardiomyopathy; is a autosomal dominant disease
Evidence codes: IAGP association of genotype and phenotype; ISO sequence orthology

Genes annotated directly (2):
- Tmem43 (transmembrane protein 43): ISO from CTD; ISO from OMIM; ISO from ClinVar PMID:16199547
- Rpsa (ribosomal protein SA): IAGP from MouseDO
